# abdominal tergite marginal bristle

Organism: Drosophila melanogaster
Source: FlyBase phenotype annotations (phenotypic class, or the anatomical structure affected)

Microchaeta found on the posterior margin of a tergite of the abdominal segments.

Genes whose perturbation gives this phenotype (3):
- Dlish (Dachs ligand with SH3s): Dlish<c> PMID:27746048
- fs(2)43Ei (female sterile (2) 43Ei): fs(2)43Ei<1> PMID:8224812
- Q (Queer wing): Q<1>

Identifier: FBbt:00004462
Parent terms: is a microchaeta; is a adult abdominal mechanosensory chaeta; part of abdominal tergite
